Gene list: Essential Tremor
Species: Homo sapiens
Database: Enrichr library PhenGenI Association 2021
Set type: genes mapped to variants associated with a trait
Resource: https://www.ncbi.nlm.nih.gov/gap/phegeni

Genes (21):
- BARHL2 (BarH like homeobox 2)
- CTNNA3 (catenin alpha 3)
- FAR2 (fatty acyl-CoA reductase 2)
- HIP1 (huntingtin interacting protein 1)
- HSPA8P10 (heat shock protein family A (Hsp70) member 8 pseudogene 10)
- LINC01016 (long independently transcribed non-coding RNA 1016)
- LINGO1 (leucine rich repeat and Ig domain containing 1)
- LOC100506457
- LRRTM3 (leucine rich repeat transmembrane neuronal 3)
- MIR573 (microRNA 573)
- MLN (motilin)
- NAT2 (N-acetyltransferase 2)
- PPARGC1A (PPARG coactivator 1 alpha)
- PSD3 (pleckstrin and Sec7 domain containing 3)
- RAB29 (RAB29, member RAS oncogene family)
- RPL29P27 (ribosomal protein L29 pseudogene 27)
- SH3BP4 (SH3 domain binding protein 4)
- SLC1A2 (solute carrier family 1 member 2)
- SPCS3 (signal peptidase complex subunit 3)
- STK32B (serine/threonine kinase 32B)
- ZNF326 (zinc finger protein 326)
